# PMC10121712-41467 2023 37437 MOESM21 ESM.xlsx-GRN-Up

Organism: Homo sapiens
Source: Enrichr library Rummagene signatures
Set type: gene sets mined from supplementary tables of open-access papers
Resource: https://rummagene.com/

Labelled up (52):
AK1, ARHGAP5, B4GALT4, CCND1, CCR5, CD34, CSF1R, CSMD3, CX3CR1, ECSCR, ENG, GAL3ST4, GOLM1, GP9, GRAP, GRAPL, GTF2H2, GTF2H2C, GTF2H2C_2, HPGDS, ITGA6, KCND1, KHDRBS3, LDLRAD4, LGMN,
LRRC3, MEF2C, MYO1B, NAV2, NPNT, OLFML2B, OLFML3, P2RY12, P2RY13, PDGFB, PLXDC2, PTGS1, PTPRM, RAPGEF5, SALL1, SERPINF1, SLC2A5, SLC7A8, SLCO2B1, SMAD3, SNN, TANC2, TGFB1, TLR3, TLR5,
TSPAN4, UPK1B

Study: PMC10121712
